Fetal Development-L2-Intestine-Lymphoid Cells
Homo sapiens, Enrichr library Azimuth 2023

Set type: marker genes of a cell type
Resource: https://azimuth.hubmapconsortium.org/

Genes (9):
ADAMTS17, COL23A1, KIT, LTB, LZTFL1, PTPN22, RUNX3, TXK, ZBTB16
